cellular response to camptothecin (GO:0072757)
Homo sapiens, miEAA, GO Annotations indirect mature

microRNAs (152):
hsa-miR-103a-3p, hsa-miR-107, hsa-miR-1207-5p, hsa-miR-122-3p, hsa-miR-1224-3p, hsa-miR-1228-3p, hsa-miR-124-3p, hsa-miR-1271-3p, hsa-miR-1273h-5p, hsa-miR-1301-3p, hsa-miR-1301-5p, hsa-miR-142-3p, hsa-miR-149-3p, hsa-miR-155-5p, hsa-miR-1909-3p, hsa-miR-1915-3p, hsa-miR-192-5p, hsa-miR-193b-3p, hsa-miR-197-3p, hsa-miR-1976, hsa-miR-212-5p, hsa-miR-214-5p, hsa-miR-215-5p, hsa-miR-219a-1-3p, hsa-miR-221-3p,
hsa-miR-23b-3p, hsa-miR-25-3p, hsa-miR-30b-3p, hsa-miR-3149, hsa-miR-3160-3p, hsa-miR-3174, hsa-miR-3190-5p, hsa-miR-3192-5p, hsa-miR-32-5p, hsa-miR-328-3p, hsa-miR-34a-5p, hsa-miR-3613-3p, hsa-miR-363-3p, hsa-miR-367-3p, hsa-miR-3672, hsa-miR-3675-3p, hsa-miR-3685, hsa-miR-3689a-3p, hsa-miR-3689b-3p, hsa-miR-3689c, hsa-miR-3689d, hsa-miR-371a-5p, hsa-miR-371b-5p, hsa-miR-372-5p, hsa-miR-373-5p,
hsa-miR-377-5p, hsa-miR-378a-5p, hsa-miR-384, hsa-miR-3925-3p, hsa-miR-3926, hsa-miR-3934-5p, hsa-miR-4267, hsa-miR-4279, hsa-miR-4282, hsa-miR-4294, hsa-miR-4321, hsa-miR-4325, hsa-miR-4454, hsa-miR-4487, hsa-miR-4537, hsa-miR-455-3p, hsa-miR-4676-5p, hsa-miR-4684-5p, hsa-miR-4691-3p, hsa-miR-4710, hsa-miR-4712-5p, hsa-miR-4722-3p, hsa-miR-4726-3p, hsa-miR-4728-5p, hsa-miR-4735-5p,
hsa-miR-4763-3p, hsa-miR-4775, hsa-miR-4786-5p, hsa-miR-490-3p, hsa-miR-493-3p, hsa-miR-498-5p, hsa-miR-5047, hsa-miR-508-5p, hsa-miR-513c-5p, hsa-miR-514b-5p, hsa-miR-548s, hsa-miR-550a-3-5p, hsa-miR-550a-5p, hsa-miR-5571-3p, hsa-miR-558, hsa-miR-564, hsa-miR-5690, hsa-miR-571, hsa-miR-575, hsa-miR-590-3p, hsa-miR-6073, hsa-miR-6086, hsa-miR-616-5p, hsa-miR-6499-3p, hsa-miR-6502-5p,
hsa-miR-6514-3p, hsa-miR-6516-5p, hsa-miR-6722-3p, hsa-miR-6727-3p, hsa-miR-6746-5p, hsa-miR-6747-3p, hsa-miR-6764-5p, hsa-miR-6767-3p, hsa-miR-6771-3p, hsa-miR-6771-5p, hsa-miR-6779-5p, hsa-miR-6780a-5p, hsa-miR-6785-5p, hsa-miR-6790-3p, hsa-miR-6799-5p, hsa-miR-6808-5p, hsa-miR-6811-3p, hsa-miR-6813-3p, hsa-miR-6819-3p, hsa-miR-6821-3p, hsa-miR-6840-3p, hsa-miR-6841-3p, hsa-miR-6847-3p, hsa-miR-6849-3p, hsa-miR-6851-5p,
hsa-miR-6858-3p, hsa-miR-6864-3p, hsa-miR-6872-3p, hsa-miR-6877-3p, hsa-miR-6883-5p, hsa-miR-6893-5p, hsa-miR-7106-5p, hsa-miR-7156-3p, hsa-miR-764, hsa-miR-766-3p, hsa-miR-769-5p, hsa-miR-770-5p, hsa-miR-7703, hsa-miR-7847-3p, hsa-miR-7851-3p, hsa-miR-7854-3p, hsa-miR-7855-5p, hsa-miR-7975, hsa-miR-7977, hsa-miR-874-5p, hsa-miR-891a-3p, hsa-miR-921, hsa-miR-92a-1-5p, hsa-miR-92a-3p, hsa-miR-92b-3p,
hsa-miR-940, hsa-miR-96-5p
